Set: Myelodysplasia
Species: Homo sapiens
Database: Harmonizome dataset DisGeNET Gene-Disease Associations
Link: https://www.disgenet.org/browser/0/1/0/C1963099
Set type: disease
Association: gene-disease associations curated from genetic association studies
Measurement: genetic association by data aggregation from genome-wide association and other genetic association studies

Genes (176):
SBDS, MMP9, FANCL, SMAD5, MYSM1, FANCE, U2AF1, ZRSR2, KITLG, EFL1, HLA-DRB1, DDX41, IRS2, DKC1, KIT, FANCG, SRF, ABL1, LIG4, BBC3, ERCC4, ENPEP, ATRX, AADAC, SLX4,
RPS19, KMT2A, DROSHA, PHF6, FOXP1, MLF1, RAD51C, PTPN11, SMARCD2, BCR, RAD51, TNF, TET2, FBXW4, NUP98, GATA1, COX8A, BUB1B, TP53, HRAS, FANCA, XRCC2, DLK1, NBEAL2, NLRP3,
IL18, EPO, GATA2, POMP, E2F1, RNF19A, SH2B3, NRAS, BRIP1, FANCI, CXXC5, MECOM, NGF, IL3, BDNF, PTPRC, SF3B1, BRCA1, CDKN2B, BUB1, RPL22, SAMD9, CSF2, IL5, HPGDS,
IDH1, FANCF, HMGA2, BRCA2, TRIP13, CSF3R, MCM3AP, DNAJC21, DECR1, FLT3, WT1, EZH2, IRF1, TCIRG1, PALB2, RFWD3, NUP214, ANKRD26, SRP54, RUNX1, DDX10, SIN3A, SLCO6A1, CD14, NAGS,
HNRNPA1, CSF3, DLL1, BRAF, MAD2L2, TFRC, GRAP2, IGF1, MPL, MSH2, DNMT1, NPM1, CDA, JAK2, WAS, DEK, FANCD2, BUB3, IL6, CALR, FANCB, HFE, FECH, RUNX1T1, GFI1B,
RPS14, ACTB, ELANE, HLA-E, RECQL4, GSTT1, MAPK1, FANCC, HMGA1, CD34, TGFBI, RIPK1, CEP57, DICER1, AHSA1, TERT, CD36, UBE2T, GSTK1, APAF1, CCR7, GINS1, TINF2, MAPK14, SRSF2,
G6PD, CEBPA, HAX1, JAK1, RAF1, PIGA, CBL, ASXL1, CRK, USB1, FANCM, DNMT3A, CSF1R, ZFPM2, POLDIP2, ABCB1, GFI1, THPO, NCAM1, AIMP2, TRAF6, TBC1D9, ETV6, TGFB1, SRP72,
HLA-DPB1
